Organism: Mus musculus
Source: MSigDB 2026.2.Mm, GO biological process

Members (735):
2610042L04Rik, A2m, Aatf, Abca7, Abl1, Aco1, Acot8, Acp4, Adam10, Adar, Adarb1, Adgrb1, Adipoq, Adora2a, Agap2, Ager, Ago1, Ago2, Ago3, Ago4, Agt, Aida, Ajuba, Akt1, Akt1s1,
Alad, Alkbh3, Ang, Ang2, Ang4, Ang5, Ang6, Angpt1, Anks1, Anp32a, Anxa2, Apc, Apcs, Apod, Apoe, App, Aqp11, Arrb1, Arrb2, Atg14, Atg5, Atraid, Atxn3, Axin1, Azin1,
Azin2, Bace2, Bag1, Bag2, Bag5, Bag6, Bak1, Bank1, Bax, Bc1, Bdkrb1, Bdkrb2, Bex1, Bex2, Bex3, Bex4, Bex6, Bin1, Btg2, C9orf72, Cactin, Cadm1, Cadm4, Calr, Caml,
Capn3, Caprin1, Casp3, Cast, Cav1, Cav3, Cbx4, Ccar2, Ccnb1, Cd109, Cd300a, Cd84, Cdh1, Cdk1, Cdk5, Cdk5rap1, Cdk5rap2, Cdk5rap3, Cdkn1a, Cdkn1b, Cdkn2a, Cdkn2c, Cdyl, Ceacam1, Celf1,
Cep43, Cep63, Cep78, Cep85, Chac1, Chmp6, Chp1, Chrna7, Cib1, Cirbp, Clec16a, Cln3, Clu, Cnksr3, Cnot1, Cnot10, Cops9, Coro1c, Cpb2, Cpeb1, Cpeb2, Cpeb3, Cpeb4, Crb2, Crtap,
Cry1, Cryab, Csnk2a2, Csnk2b, Cst3, Csta1, Csta2, Csta3, Cstb, Cstdc4, Cstdc5, Cstdc6, Ctdsp1, Ctdsp2, Ctdspl, Ctla2a, Ctnnb1, Ctsa, Ctsz, Cyfip1, Cyp51, Dab2ip, Dap, Dapk1, Dapk3,
Dapl1, Daxx, Dbndd2, Dcun1d3, Ddrgk1, Ddx3x, Ddx6, Dedd, Depdc5, Deptor, Dhfr, Dhx36, Dmtn, Dmwd, Dnaja1, Dnajb2, Dnajc3, Drd1, Drd2, Drd5, Dtnbp1, Dtx3l, Dusp10, Dusp6, Dusp7,
Dvl1, Dyrk1a, Dysf, Ecm1, Edn1, Ednrb, Egfr, Eif2ak1, Eif2ak2, Eif2ak3, Eif2ak4, Eif2s1, Eif3h, Eif4a3, Eif4a3l1, Eif4a3l2, Eif4e, Eif4e2, Eif4ebp1, Eif4ebp2, Eif4ebp3, Eif4enif1, Eif4g1, Eif6, Enc1,
Epha4, Epm2a, Eppin, Eprs1, Errfi1, F2, F8a, Fabp4, Fbln1, Fbxo32, Fbxo38, Fbxo43, Fbxo5, Fbxo7, Fbxw7, Fbxw8, Fem1a, Fetub, Fhit, Fkbp8, Flcn, Flna, Flot2, Fmn2, Fmr1,
Fry, Fscb, Furin, Fxr1, Fxyd1, Fyn, Gabarapl2, Gadd45a, Gadd45b, Gadd45g, Gapdh, Gapdhrt, Gapdhrt2, Garem1, Gas1, Gba1, Gbp4, Gclc, Gdpd5, Gfra2, Gga3, Ggnbp2, Gigyf1, Gigyf2, Gipc1,
Glg1, Gm36368, Gnl3l, Gpr155, Gprc5a, Gps2, Grb7, Grin2a, Grin2c, Grk2, Gsk3b, Gskip, Gstp1, Gstp2, Gtpbp4, Gzmb, Gzmc, Habp4, Hap1, Hbegf, Hdac2, Hdac6, Hdac8, Helz, Hfe,
Hgf, Hhatl, Hhex, Hint2, Hipk2, Hipk3, Hmg20a, Hmg20b, Hmgcr, Hnf1a, Hnf4a, Hsp90ab1, Hspa1a, Hspa1b, Hspa4, Hspg2, Htatip2, Ibtk, Ide, Ifrd2, Igf1, Igf2bp1, Igf2bp2, Igfbp3, Igfbp5,
Il10, Il18, Il1r2, Il2, Il6, Ilf3, Ilk, Impact, Inca1, Inhbb, Inpp5e, Inpp5j, Inpp5k, Inppl1, Ins1, Ins2, Insm1, Insr, Irak3, Ireb2, Irf1, Isg15, Itgav, Itgb1bp1, Itgb3,
Itm2a, Itm2b, Itm2c, Ivns1abp, Jak3, Jun, Kat2a, Kat2b, Kirrel1, Kirrel2, Klf15, Klhl31, Klhl40, Kng1, Kng2, Lamp3, Lamtor1, Laptm4b, Larp1, Lats1, Lats2, Ldlr, Limd1, Lin28a, Lrig2,
Lrrk1, Lrrk2, Lsm14a, Lyn, Mad2l1, Mad2l2, Malsu1, Map1a, Map3k20, Mapk3, Mapk7, Mapk8ip1, Mapt, Marchf7, Mas1, Mdm2, Mdm4, Men1, Mesd, Mest, Met, Mfsd8, Mgat3, Mgat4d, Minar1,
Mir1247, Mir125a, Mir135a-1, Mir143, Mir186, Mir1a-1, Mir26a-1, Mir26a-2, Mir26b, Mir3960, Mir448, Mir7116, Mir7b, Mir875, Mir9-1, Mirlet7b, Mirlet7g, Mllt1, Mmp2, Mrpl13, Mtm1, Mtor, Mvk, Mycbp2, N4bp1,
Nanos1, Nanos2, Nanos3, Ncl, Ncoa7, Nell1, Nf1, Nf2, Niban1, Nmnat2, Nnt, Nolc1, Nop53, Nos2, Npm1, Nppa, Nprl2, Nqo1, Nr1h2, Nr1h3, Nrg1, Ntrk2, Nup62, Nxn, Ogt,
Olfm1, Ophn1, Otud6b, Oxr1, P3h1, Pabpn1l, Paip2, Paip2b, Paqr3, Pard3, Pard6a, Park7, Parp10, Parp14, Parp16, Patl1, Patl2, Pax6, Pbk, Pcif1, Pcp4, Pcsk5, Pdcd4, Pdcl3, Pebp1,
Pecam1, Peli3, Per2, Pfdn1, Pfdn2, Pfdn4, Pfdn5, Pfdn6, Phb1, Phf20l1, Pias3, Pibf1, Pik3r1, Pin1, Pin1rt1, Pinx1, Pirb, Pkia, Pkib, Pkig, Pkn1, Plaa, Plat, Plau, Plec,
Plxnb2, Pml, Ppargc1a, Ppia, Ppm1e, Ppp1r15a, Ppp1r15b, Ppp4c, Ppp5c, Prg3, Prkaa1, Prkaa2, Prkar1a, Prkca, Prkce, Prkcg, Prkch, Prkdc, Prkrip1, Prmt1, Prmt3, Prmt6, Prnp, Prpf18, Prr5l,
Psen1, Psen2, Psme3ip1, Psmf1, Pten, Ptgis, Ptk6, Ptpn1, Ptpn13, Ptpn2, Ptpn22, Ptpn3, Ptpn5, Ptpn6, Ptprc, Ptprj, Ptx3, Pura, Purb, Pus7, Pycard, Qki, Qrich2, Rab23, Rabgef1,
Rack1, Rara, Rasd2, Rassf2, Rb1, Rbm24, Rbm4, Rbx1, Rela, Renbp, Rgn, Rgp1, Rgs14, Rgs2, Rheb, Ric1, Rida, Rilp, Rnf139, Rnf152, Rnh1, Rock1, Rpl11, Rpl13a, Rpl23,
Rpl5, Rps23rg1, Rps3, Rps7, Rptor, Rraga, Rragc, Rtn1, Rtn2, Rtn3, Rtn4, Rtraf, Rybp, Samd4, Samd4b, Samsn1, Samtor, Sco1, Scrib, Senp1, Senp2, Serbp1, Serpina1a, Serpina1b, Serpina1d,
Serpina1e, Serpina5, Serpinb13, Serpinb1a, Serpinb1b, Serpinb1c, Serpinb8, Serpine1, Serpine2, Serpinf2, Sesn2, Sf3b3, Sfrp1, Sfrp2, Sfrp5, Sgta, Sh2d1b1, Sh3bp5, Sh3rf2, Shb, Shfl, Shh, Shmt1, Sirt1, Sirt2,
Sirt3, Sirt7, Slc2a10, Slfn1, Slit2, Smad3, Smad4, Smarcc1, Smyd3, Snca, Snrnp70, Snx12, Snx3, Socs1, Socs4, Socs5, Sorl1, Spag9, Spink1, Spink12, Spink2, Spink5, Spink6, Spink7, Spock3,
Spon1, Spopl, Spry1, Spry2, Spry4, Sqstm1, Srcin1, Srp9, Stfa1, Stfa2, Stfa2l1, Stfa3, Stk33, Stk38, Styx, Sufu, Suz12, Svbp, Svip, Syncrip, Taf7, Taf9, Tardbp, Tbc1d24, Tfap4,
Thbs1, Thy1, Tia1, Timp1, Timp2, Timp3, Timp4, Tlk2, Tm4sf20, Tmed2, Tmem132a, Tmem98, Tnfaip3, Tnrc6a, Tnrc6b, Tob1, Tppp, Tpr, Traf3ip1, Trem2, Trib3, Trim21, Trim39, Trim40, Trim44,
Trim71, Trp53, Trp73, Tsc2, Tsg101, Tspo, Ttc36, Tyms, U2af2, Ubash3b, Ube2b, Ubxn1, Ubxn2a, Uchl5, Ufl1, Ufsp2, Unk, Usp14, Usp17le, Usp19, Usp25, Usp26, Usp38, Usp4, Usp44,
Usp5, Usp7, Usp8, Usp9x, Vbp1, Vps25, Vps28, Vps35, Vtn, Wac, Wdr20rt, Wdr24, Wee2, Wfikkn1, Wnk1, Wnk4, Wnt1, Wt1, Wtip, Xrn1, Ybx1, Ybx2, Ywhag, Zar1, Zar1l,
Zbed3, Zc3h12a, Zfp36, Zfp36l1, Zfp36l2, Zfp36l3, Zfp418, Zfp598, Zfyve28, Zgpat

Set: GOBP_NEGATIVE_REGULATION_OF_PROTEIN_METABOLIC_PROCESS
negative regulation of protein metabolic process
Exact source: GO:0051248
